sensory system development
Danio rerio, Gene Ontology annotations

The process whose specific outcome is the progression of a sensory system over time from its formation to the mature structure.

Identifier: GO:0048880
Parent terms: is a system development; is a animal gross anatomical part developmental process
Child terms with annotated genes: lateral line system development (96); visual system development (381)
Aspect: biological process
Further genes annotated only to more specific terms: 456
Evidence codes: IEA electronic annotation

Genes annotated directly (2):
- egr1 (early growth response 1): involved in, IEA
- egr2b (early growth response 2b): involved in, IEA
